Organism: Homo sapiens
Source: Enrichr library HMDB Metabolites
Set type: enzymes and proteins linked to a metabolite
Resource: http://www.hmdb.ca/downloads

Genes (11):
- AICDA (activation induced cytidine deaminase)
- CDA (cytidine deaminase)
- DCK (deoxycytidine kinase)
- DCTD (dCMP deaminase)
- LOC129607
- NT5C (5', 3'-nucleotidase, cytosolic)
- NT5C1A (5'-nucleotidase, cytosolic IA)
- NT5C1B (5'-nucleotidase, cytosolic IB)
- NT5C2 (5'-nucleotidase, cytosolic II)
- NT5C3A (5'-nucleotidase, cytosolic IIIA)
- NT5M (5',3'-nucleotidase, mitochondrial)

Gene list: DCM (HMDB01202)
